Organism: Saccharomyces cerevisiae S288C
Source: Saccharomyces Genome Database phenotype annotations

Genes whose perturbation gives this phenotype (2):
- ITR1 (myo-inositol transporter ITR1): null, classical genetics, YNB PMID:34903049
- PDR5 (ATP-binding cassette multidrug transporter PDR5): reduction of function, classical genetics PMID:31757931; reduction of function, classical genetics, same increase in resistance as pdr5-S837A and pdr5-S854A mutants PMID:31757931

Phenotype: resistance to chemicals: increased (clotrimazole)
Parent terms: is a resistance to chemicals: increased
